Gene list: canonical wnt signaling pathway involved in cardiac muscle cell fate commitment
Species: Homo sapiens
Database: Harmonizome dataset GO Biological Process Annotations
Description: The series of molecular signals initiated by binding of a Wnt protein to a frizzled family receptor on the surface of the target cell, followed by propagation of the signal via beta-catenin, and ending with a change in transcription of target genes. In this pathway, the activated receptor signals via downstream effectors that result in the inhibition of beta-catenin phosphorylation, thereby preventing degradation of beta-catenin and contributing to cardiac muscle cell fate commitment. Stabilized beta-catenin can then accumulate and travel to the nucleus to trigger changes in transcription of target genes. (Gene Ontology, GO_0061317)
Link: http://amigo.geneontology.org/amigo/term/GO:0061317
Set type: biological process
Association: gene-biological process associations from curated gene annotations
Measurement: association by literature curation

Genes (2):
WNT8A WNT3A
